Organism: Dictyostelium discoideum
Source: Gene Ontology annotations
Aspect: biological process
Evidence codes: IBA biological aspect of ancestor; IEA electronic annotation

Genes annotated directly (4):
- DDB_G0281839 (BOP1, N-terminal domain-containing protein): involved in, IBA; IEA
- DDB_G0289415 (hypothetical protein): involved in, IBA; IEA
- rpl35 (S60 ribosomal protein L35): involved in, IEA; IBA
- wdr12 (NLE domain-containing protein): involved in, IEA

Genes annotated directly: involved in, IBA (16):
- bxdc1 (brix domain-containing protein)
- DDB_G0270202 (hypothetical protein)
- DDB_G0271724 (hypothetical protein)
- DDB_G0272090 (hypothetical protein)
- DDB_G0274505 (hypothetical protein)
- DDB_G0276213 (hypothetical protein)
- DDB_G0279835 (hypothetical protein)
- DDB_G0282901 (hypothetical protein)
- DDB_G0283013 (hypothetical protein)
- DDB_G0290031 (hypothetical protein)
- ddx18 (DEAD/DEAH box helicase)
- fsjC (rRNA methyltransferase)
- helA (hypothetical protein)
- mak16l (MAK16-like protein)
- ppan (brix domain-containing protein)
- rpl7 (S60 ribosomal protein L7)

Further genes annotated to more specific terms (2):
rpl37, nol9

GO term: maturation of LSU-rRNA from tricistronic rRNA transcript (SSU-rRNA, 5.8S rRNA, LSU-rRNA)
Any process involved in the maturation of a precursor Large SubUnit (LSU) ribosomal RNA (rRNA) molecule into a mature LSU-rRNA molecule from the pre-rRNA molecule originally produced as a tricistronic rRNA transcript that contains the Small Subunit (SSU) rRNA, 5.8S rRNA, and Large Subunit (LSU) in that order from 5' to 3' along the primary transcript.
Identifier: GO:0000463
Parent terms: is a maturation of LSU-rRNA
Child terms with annotated genes: cleavage in ITS2 between 5.8S rRNA and LSU-rRNA of tricistronic rRNA transcript (SSU-rRNA, 5.8S rRNA, LSU-rRNA) (2)
